Organism: Saccharomyces cerevisiae S288C
Source: Gene Ontology annotations
Aspect: molecular function
Evidence codes: IMP mutant phenotype

Genes annotated directly (1):
- CPR1 (peptidylprolyl isomerase CPR1): enables, IMP PMID:7515500

GO term: cyclosporin A binding
Binding to cyclosporin A, a cyclic undecapeptide that contains several N-methylated and unusual amino acids.
Identifier: GO:0016018
Parent terms: is a binding
